Structure: ABprpaapp
Species: Caenorhabditis elegans
Database: WormBase anatomy annotations
Description: embryonic cell
Identifier: WBbt:0006605
Parent terms: is a embryonic cell

Genes expressed here (6):
- hlh-2 (Helix-loop-helix protein hlh-2): WBPaper00002826
- ten-1 (EGF-like domain-containing protein;Teneurin-1;Tox-GHH domain-containing protein): WBPaper00025239
- elt-6 (Transcription factor elt-6): WBPaper00040986; WBPaper00004833
- pes-1 (Forkhead box protein pes-1): WBPaper00001926
- hcp-3 (Histone H3-like centromeric protein hcp-3): uncertain, WBPaper00005281
- egl-18 (Putative transcription factor egl-18): WBPaper00004833

Genes expressed here: WBPaper00040986 (26):
- C25D7.10 (TPT domain-containing protein)
- cdc-5L (Cell division cycle 5-like protein)
- ceh-21 (Homeobox protein ceh-21)
- ceh-36 (Homeobox protein ceh-36)
- ceh-41 (Homeobox domain-containing protein)
- ceh-43 (Homeobox domain-containing protein;Homeobox protein ceh-43)
- cep-1 (Transcription factor cep-1)
- cnd-1 (Neurogenic differentiation factor 1)
- dhhc-10 (Palmitoyltransferase)
- die-1 (C2H2-type domain-containing protein)
- dpl-1 (Transcription factor dpl-1)
- eef-1A.1 (Elongation factor 1-alpha)
- egl-27 (Egg-laying defective protein 27;GATA-type domain-containing protein)
- F21D5.9 (C2H2-type domain-containing protein)
- glp-1 (glp-1/Notch intracellular domain)
- hlh-3 (Helix-loop-helix protein 3)
- lin-26 (Transcription factor lin-26)
- madf-10 (MADF domain-containing protein)
- myrf-2 (Myelin regulatory factor homolog 2, N-terminal)
- pbrm-1 (Bromo domain-containing protein;HMG box domain-containing protein)
- R144.3 (C2H2-type domain-containing protein)
- sdz-38 (C2H2-type domain-containing protein)
- sma-9 (Transcription factor sma-9)
- sup-37 (C2H2-type domain-containing protein)
- swsn-7 (ARID domain-containing protein;SWI/SNF chromatin remodeling complex subunit swsn-7)
- zip-8 (bZIP transcription factor 8)
